Regulator: Zfp275 (zinc finger protein 275)
Species: Mus musculus
Database: RegNetwork

Targets (13):
Xlr4b, Polr2b, Ivns1abp, Zfp292, Hdac10, Asb15, Med20, Tfdp2, Cers2, Cic, Tle6, Haus7, Srebf2
